Organism: Homo sapiens
Source: Rat Genome Database disease ontology annotations
Evidence codes: IAGP association of genotype and phenotype

Genes annotated directly (1):
- COL2A1 (collagen type II alpha 1 chain): IAGP PMID:18523590

Further genes annotated to more specific terms (6):
IL10, IL6, CXCL8, ERAP2, HLA-B, IL2

Disease: chorioretinitis
Inflammation of the choroid in which the sensory retina becomes edematous and opaque. The inflammatory cells and exudate may burst through the sensory retina to cloud the vitreous body.
Identifier: DOID:8886
Synonyms: Chorioretinitides; Choroidoretinitis; Retinochoroiditis
Parent terms: is a choroiditis; is a retinitis
Child terms with annotated genes: birdshot chorioretinopathy (3); Toxoplasma Chorioretinitis (3)
